# ZNF101 (zinc finger protein 101)

Organism: Homo sapiens
Source: ChEA3 tissue library, urinary
Content: genes co-expressed with the factor in samples of this tissue

Co-expressed genes (300):
MYL10, IAPP, AC110926.4, KLK10, RP11-791G16.2, C2orf80, RP11-606M12.1, MAGEB10, HMGB1P39, RP11-44D5.1, ZNF136, C3orf70, NBR2, MILR1, IDO2, NPAP1P3, AC009967.3, FANCD2OS, FUT2BP, ARPIN, HEATR9, RP11-266I3.1, SPACA7, GCM1, MAST1,
PNLIPP1, RP11-333E13.4, STMND1, RP11-229P13.2, AC006509.7, IZUMO1, AL360294.1, PLA2G2C, ZNF599, APOBEC3A, TMC1, TRAF3IP2, APOF, TNFRSF9, GABPB2, RP11-347J14.4, DHRS7B, MARCHF9, EIF3EP2, RPL7AP65, OR1AB1P, AC010287.1, TSPAN10, ZNF7, SPATA31C1,
RP11-34P1.1, PLCXD1, GMEB1, BPIFB5P, NDUFB4P8, TRAPPC5, PDILT, POMT2, DAPK2, AC005176.2, CASP7, DZANK1, AC108925.1, ARHGAP42P4, PMCHL1, TSLIG1, RP5-859M6.1, SPRYD4, DUSP28, GCNA, PBOV1, RP11-820K3.3, ZBTB8A, NEK9, CHST12,
ZNF766, ZNF789, YIPF4, YWHAQP5, ZBTB25, OPA3, AP006285.1, AP006285.2, XXBAC-BCX105G6.12, HSPE1P10, C17orf75, RPL30P11, RP11-449H3.1, UBE2V2, ITGA2B, RP11-1348G14.1, NPAP1P2, EPN1, AC068044.1, TERB2, ORAI2, VTI1BP4, ZNF382, SLC36A3, TBXA2R,
DDX17, LY6G5C, FCAR, ACAN, SLC10A5P1, HMGB3P21, C9orf85, KRT8P29, FAM131A, RBM23, NOTO, NANOG, PSPN, RPS20P22, FBXO43, AC013474.4, CYB561A3, TAS2R3, VENTXP4, ZNF419, PCDH11X, RP5-961K14.2, PRR27, AMD1P4, AC092933.4,
RP11-365D23.2, FAM177A1, ZNF713, GATD1, PEX26, PCBD2, TCEANC, TMPRSS7, RSPH10B2, LAT2, RPS18P13, RPP14, FTLP10, CEP19, PRXL2C, RP11-444E17.6, METTL2B, AP1M1, TRIM73, COG8, CYP4F30P, COX6B2, NOL9, RP11-1016B18.1, MRLN,
UBE2L5, TVP23C, MTND4P30, RP4-675G8.3, CA5A, ISLR2, ANKLE2, LY6G5B, DNAJC5B, RP13-198D9.4, MTND2P12, ARFGAP2, RP11-286N22.8, IZUMO2, ZFR2, ABCB9, HSCB, ING5, MDM4, IL40, ZDHHC24, RP11-597G23.1, AC105339.1, TYW5, CFAP300,
RP11-109N23.5, MTPAP, NT5DC3, SETDB2, EPB41L4A, VTI1A, SLC35E3, RPL21P135, BTN2A3P, ARHGAP42P5, IMMP1L, MORN3, BTBD10P2, GREB1, ARL5C, PRKN, AC111200.2, PRAM1, STKLD1, SAMD4B, TRPC5, TTLL10, ZNF445, MS4A5, UBE2Q2P2,
GPN2, TRIM59, GFI1B, ZNF383, EXD1, BCLAF3, LRRC36, AL354828.2, RPS27L, CCDC38, CABP4, FBXL20, BTBD18, DRC8, NIPA2P4, AC007325.1, MTND1P10, ZNF557, PSTK, WDR73, ART3, AGO3, PEX16, SMAD2, IRGQ,
C15orf40, NRDE2, GPR12, PSMD10P2, KCNK6, LGSN, EEF1A1P40, ANKRD54, BRCA1, BCAS4, MSS51, SNRPD1, TLCD2, TM2D1, RP1-296G17.3, TMEM67, HEMK1, SPATA21, GP1BA, RSPH3, RPS6P20, GATAD1, RP11-9E13.4, RP11-648O15.1, KIAA1958,
PSMD9, RP11-452G18.1, ZNF763, RP11-430G17.1, MTCO1P15, GNG4, TRIM72, SSU72, DNM1P38, HSH2D, ST3GAL2, DAND5, FAM153CP, HIF1AN, FLJ42102, GTF2IP11, TMEM192, EFCAB11, RPL7AP2, ZNF90P3, TSLIG3C, PPP1R27, CICP23, PLA2G4C, TBX6,
TRAPPC2, CTD-2245F17.3, AC073551.1, KCNJ14, PCDHA10, AKR1D1, RP11-395P16.1, RPL21P121, AP5S1, DPY19L4, AL353898.1, MAP3K19, EXOSC6, AC074019.2, RILPL1, FGF22, ETF1P2, RPL10AP1, SWSAP1, SCAND2P, CCL16, COX6B1P3, PANO1, RP1-303A1.1, LRIG2
